# mastoiditis

Organism: Mus musculus
Source: Alliance of Genome Resources disease annotations
Evidence codes: IEA electronic annotation

A middle ear disease characterized by an inflammation of the mucosal lining of the mastoid antrum and the mastoid air cell system inside the mastoid process.

Associated genes (4):
- Crp (C-reactive protein, pentraxin-related): marker via orthology, IEA based on CRP (Hsa)
- Tlr4 (toll-like receptor 4): marker via orthology, IEA based on TLR4 (Hsa)
- Tlr2 (toll-like receptor 2): marker via orthology, IEA based on TLR2 (Hsa)
- Rela (Rela proto-oncogene, NFKB subunit): marker via orthology, IEA based on RELA (Hsa)

Identifier: DOID:0060322
Synonyms: mastoiditides
Parent terms: is a osteomyelitis; is a otitis media
